# BI00865461

Organism: Homo sapiens
Source: Probes & Drugs

Targets (9):
- BRAF (B-Raf proto-oncogene, serine/threonine kinase): inhibitor; biochemical pActivity 8.13
- COQ8A (coenzyme Q8A): inhibitor; biochemical pActivity 5.92
- MAP2K5 (mitogen-activated protein kinase kinase 5): inhibitor; biochemical pActivity 7.15
- MAP3K20 (mitogen-activated protein kinase kinase kinase 20): inhibitor; biochemical pActivity 7.2
- PTK6 (protein tyrosine kinase 6): inhibitor; biochemical pActivity 6.97
- RAF1 (Raf-1 proto-oncogene, serine/threonine kinase): inhibitor
- RIPK3 (receptor interacting serine/threonine kinase 3): inhibitor; biochemical pActivity 5.75
- SRMS (src-related kinase lacking C-terminal regulatory tyrosine and N-terminal myristylation sites): inhibitor
- TESK1 (testis associated actin remodelling kinase 1): inhibitor; biochemical pActivity 5.79
